Organism: Aspergillus nidulans FGSC A4
Source: Gene Ontology annotations
Aspect: biological process
Evidence codes: IBA biological aspect of ancestor; IEA electronic annotation

Genes annotated directly (2):
- ANIA_02991 (uncharacterized protein): involved in, IBA; IEA
- mdmB (protein mdmB): involved in, IBA; IEA

Genes annotated directly: involved in, IBA (4):
sam50, ANIA_00657, ANIA_10828, ANIA_03803

Genes annotated directly: involved in, IEA (6):
ANIA_01105 ANIA_03375 mdm12 mmm1 tom40 ANIA_00559

Further genes annotated to more specific terms (1):
- tim10

GO term: protein insertion into mitochondrial outer membrane
The process comprising the insertion of proteins from outside the organelle into the mitochondrial outer membrane, mediated by large outer membrane translocase complexes.
Identifier: GO:0045040
Synonyms: mitochondrial outer membrane protein import; protein import into mitochondrial outer membrane; protein transport into mitochondrial outer membrane
Parent terms: is a outer mitochondrial membrane organization; is a protein insertion into mitochondrial membrane
Child terms with annotated genes: beta barrel protein insertion into mitochondrial outer membrane (1)
